Organism: Macaca mulatta
Source: Gene Ontology annotations
Aspect: biological process
Evidence codes: IEA electronic annotation

Genes annotated directly: involved in, IEA (6):
KCNE3, KCNE5, KCNH2, NEDD4, NEDD4L, WWP2

GO term: negative regulation of potassium ion export across plasma membrane
Any process that stops, prevents or reduces the frequency, rate or extent of potassium ion export across the plasma membrane.
Identifier: GO:1903765
Synonyms: down regulation of potassium ion export across plasma membrane; down-regulation of potassium ion export across plasma membrane; downregulation of potassium ion export across plasma membrane; inhibition of potassium ion export across plasma membrane
Parent terms: is a negative regulation of potassium ion transmembrane transport; is a regulation of potassium ion export across plasma membrane
Regulates: negatively regulates potassium ion export across plasma membrane
